microRNA set: negative regulation of transcription by RNA polymerase III (GO:0016480)
Species: Homo sapiens
Database: miEAA, GO Annotations indirect mature

microRNAs (64):
- hsa-let-7c-5p
- hsa-miR-1205
- hsa-miR-1265
- hsa-miR-1286
- hsa-miR-1825
- hsa-miR-185-5p
- hsa-miR-1915-3p
- hsa-miR-199a-5p
- hsa-miR-199b-5p
- hsa-miR-219b-3p
- hsa-miR-302f
- hsa-miR-3175
- hsa-miR-335-5p
- hsa-miR-3688-3p
- hsa-miR-376a-5p
- hsa-miR-4255
- hsa-miR-4271
- hsa-miR-4306
- hsa-miR-4428
- hsa-miR-4434
- hsa-miR-4447
- hsa-miR-4472
- hsa-miR-4497
- hsa-miR-4516
- hsa-miR-4533
- hsa-miR-4534
- hsa-miR-4644
- hsa-miR-4722-5p
- hsa-miR-4725-3p
- hsa-miR-4726-3p
- hsa-miR-4733-3p
- hsa-miR-4747-5p
- hsa-miR-4764-5p
- hsa-miR-4769-5p
- hsa-miR-484
- hsa-miR-5192
- hsa-miR-5196-5p
- hsa-miR-542-5p
- hsa-miR-570-3p
- hsa-miR-5703
- hsa-miR-6081
- hsa-miR-642b-5p
- hsa-miR-6751-5p
- hsa-miR-6752-5p
- hsa-miR-6753-3p
- hsa-miR-6764-5p
- hsa-miR-6770-5p
- hsa-miR-6780b-5p
- hsa-miR-6784-5p
- hsa-miR-6803-5p
- hsa-miR-6807-5p
- hsa-miR-6818-5p
- hsa-miR-6835-5p
- hsa-miR-6840-3p
- hsa-miR-6842-5p
- hsa-miR-6853-5p
- hsa-miR-6878-5p
- hsa-miR-6894-5p
- hsa-miR-7107-3p
- hsa-miR-7110-5p
- hsa-miR-744-5p
- hsa-miR-7977
- hsa-miR-8082
- hsa-miR-873-5p
